# Large hand

Organism: Homo sapiens
Source: Enrichr library DisGeNET
Set type: genes associated with a disease
Resource: https://www.disgenet.org

Genes (30):
PEX1, HERC1, EED, AIP, SDHB, KIT, NSD1, PIGL, BSCL2, PEX6, RPS6KA3, RNU4ATAC, PHGDH, FIBP, PHF8, CAV1, SUZ12, SDHC, EZH2, AGPAT2, KDM5C, SHANK3, GPR101, PPARG, ABCC9,
PDGFRA, FOS, INSR, PSAT1, ASNS
